Organism: Xenopus tropicalis
Source: Alliance of Genome Resources disease annotations
Evidence codes: IEA electronic annotation

Associated genes (14):
- atxn3 (ataxin 3): implicated via orthology, IEA based on ATXN3 (Hsa)
- btnl8 (butyrophilin like 8): implicated via orthology, IEA based on MOG (Hsa)
- cd40lg (CD40 ligand (TNF superfamily, member 5, hyper-IgM syndrome)): marker via orthology, IEA based on CD40LG (Hsa)
- chkb (choline kinase beta): implicated via orthology, IEA based on CHKB (Hsa)
- hcrt (hypocretin (orexin) neuropeptide precursor): marker via orthology, IEA based on HCRT (Hsa) | implicated via orthology, IEA based on HCRT (Hsa), Hcrt (Mmu)
- hcrtr2 (hypocretin (orexin) receptor 2): implicated via orthology, IEA based on Hcrtr2 (Mmu)
- LOC100496169 (selection and upkeep of intraepithelial T-cells protein 6): implicated via orthology, IEA based on MOG (Hsa)
- LOC100496876 (selection and upkeep of intraepithelial T-cells protein 2): implicated via orthology, IEA based on MOG (Hsa)
- LOC108644855 (butyrophilin-like protein 2): implicated via orthology, IEA based on MOG (Hsa)
- LOC116406483 (butyrophilin subfamily 3 member A2-like): implicated via orthology, IEA based on MOG (Hsa)
- LOC116406665 (selection and upkeep of intraepithelial T-cells protein 2-like): implicated via orthology, IEA based on MOG (Hsa)
- LOC116406856 (myelin-oligodendrocyte glycoprotein-like): implicated via orthology, IEA based on MOG (Hsa)
- mhc2-daa (major histocompatibility complex, class II, DA alpha): implicated via orthology, IEA based on HLA-DQA1 (Hsa)
- mhc2-dab (major histocompatibility complex, class II, DA beta): implicated via orthology, IEA based on HLA-DQB1 (Hsa); IEA based on HLA-DPB1 (Hsa), HLA-DQB1 (Hsa), HLA-DRB1 (Hsa)

Further genes annotated to more specific terms (1):
- dnmt1 (DNA methyltransferase 1)

Disease: narcolepsy
A sleep disorder that involves an excessive urge to sleep at inappropriate times, such as while at work.
Identifier: DOID:8986
Synonyms: Gelineau's Syndrome; Gelineau's syndromes; Gelineau Syndrome; Narcoleptic Syndrome; Narcoleptic Syndromes; paroxysmal sleep
Parent terms: is a recurrent hypersomnia
Child terms with annotated genes: autosomal dominant cerebellar ataxia, deafness and narcolepsy (1)
